Organism: Homo sapiens
Source: miEAA, miRTarBase mature

microRNAs (54):
- hsa-miR-1-3p
- hsa-miR-1260a
- hsa-miR-1260b
- hsa-miR-1288-5p
- hsa-miR-1292-5p
- hsa-miR-188-3p
- hsa-miR-200b-3p
- hsa-miR-200c-3p
- hsa-miR-216b-5p
- hsa-miR-2467-3p
- hsa-miR-3065-3p
- hsa-miR-3148
- hsa-miR-3150b-3p
- hsa-miR-3156-3p
- hsa-miR-3173-3p
- hsa-miR-3678-3p
- hsa-miR-3689d
- hsa-miR-383-5p
- hsa-miR-3914
- hsa-miR-3919
- hsa-miR-429
- hsa-miR-4471
- hsa-miR-4476
- hsa-miR-4533
- hsa-miR-4689
- hsa-miR-4727-5p
- hsa-miR-4747-5p
- hsa-miR-4762-5p
- hsa-miR-4769-3p
- hsa-miR-4772-5p
- hsa-miR-4784
- hsa-miR-486-3p
- hsa-miR-5001-3p
- hsa-miR-500b-3p
- hsa-miR-5090
- hsa-miR-5196-5p
- hsa-miR-6134
- hsa-miR-6721-5p
- hsa-miR-6738-3p
- hsa-miR-6775-5p
- hsa-miR-6817-5p
- hsa-miR-6840-3p
- hsa-miR-6851-5p
- hsa-miR-6858-5p
- hsa-miR-6871-3p
- hsa-miR-6876-5p
- hsa-miR-6891-5p
- hsa-miR-7111-5p
- hsa-miR-765
- hsa-miR-766-5p
- hsa-miR-8059
- hsa-miR-8080
- hsa-miR-873-5p
- hsa-miR-9500

microRNA set: UNC119B
